positive regulation of vascular associated smooth muscle cell differentiation (GO:1905065)
Rattus norvegicus, miEAA, GO Annotations indirect mature

microRNAs (2):
rno-miR-208a-3p, rno-miR-193b-3p
